Organism: Mus musculus
Source: miEAA, miRBase Seed family mature

microRNAs (2):
mmu-miR-1971, mmu-miR-1981-5p

microRNA set: UAAAGGC
